Organism: Homo sapiens
Source: Enrichr library lncHUB lncRNA Co-Expression
Set type: genes whose expression correlates most with the named gene across public RNA-seq samples
Resource: https://amp.pharm.mssm.edu/lnchub/

Genes (100):
ADAMTS3 ADGRD1 ALDH1A2 AMOTL2 ANXA3 ANXA8 ANXA8L1 AP3S1 ARHGAP28 ARHGAP44 ATG12 ATP10A BCO2 BDKRB1 BICDL1 BNC1 C13orf46 C1R C1S C3 CALB2 CCDC80 CD200 CDON CEP112
CLDN15 COX6B2 CPA4 CRB2 DOCK11 EFEMP1 EFNA5 FBXO2 FBXO24 FGF9 FLRT2 GALNT9 GARIN5B GFPT2 H2BW2 HAS1 HYI IL18 INMT-MINDY4 ITLN1 ITLN2 KCTD4 KCTD8 LRRC1 LRRN4
LTC4S MEDAG MEGF6 MEIG1 MEIS2 METTL25 MINDY4 MMP24 MSLN NKX2-4 NMU NPR1 NRG4 NTF4 OLFML1 OR1G1 PAX1 PDIA2 PGM1 PLA2G12A PLB1 PLK3 PROCR PTGIS PTPRQ
RAB40A RAB40AL RAB7B RAET1G REC8 ROR1 ROR2 RSPO1 S100A10 SEMA3C SLC39A8 SLC7A4 SLITRK5 SMTNL2 SPOCK2 ST7L TLCD2 TM4SF1 TSPAN3 TSPAN4 UPK3B WNT2 WNT2B WNT9A ZFPM2

Gene set: LINC00560
